Organism: Rattus norvegicus
Source: miEAA, GO Annotations indirect mature

microRNAs (2):
rno-miR-7a-5p rno-miR-7b

microRNA set: NAD DNA ADP-ribosyltransferase activity (GO:0140294)
